microRNA set: MIR4240
Species: Arabidopsis thaliana
Database: miEAA, miRBase Family precursor

microRNAs (1):
ath-MIR4240
